Curated Gene Ontology annotations of one organism
Evidence codes: ISS sequence or structural similarity

clathrin-dependent endocytosis of virus by host cell (biological process, GO:0075512)
- env (Envelope glycoprotein gp160): involved in, ISS

fusion of virus membrane with host plasma membrane (biological process, GO:0019064)
- env: involved in, ISS

viral protein processing (biological process, GO:0019082)
- env: involved in, ISS

virion attachment to host cell (biological process, GO:0019062)
- env: involved in, ISS

host cell plasma membrane (cellular component, GO:0020002)
- gag (Gag polyprotein): located in, ISS
- env: located in, ISS

virion membrane (cellular component, GO:0055036)
- gag: located in, ISS

Organism: HIV-1 M:F2_MP257C
